Disease: Edema of foot (finding)
Species: Homo sapiens
Database: DisGeNET, all sources
UMLS: C0574002
Class: Sign or Symptom

Score 0.1 to 0.3 (14):
- ALB (albumin)
- KIF1A (kinesin family member 1A)
- SCARB2 (scavenger receptor class B member 2)
- FLT4 (fms related receptor tyrosine kinase 4)
- FN1 (fibronectin 1)
- GBA1 (glucosylceramidase beta 1)
- MEFV (MEFV innate immunity regulator, pyrin)
- MYD88 (MYD88 innate immune signal transduction adaptor)
- PRKAR1A (protein kinase cAMP-dependent type I regulatory subunit alpha)
- VEGFC (vascular endothelial growth factor C)
- MKKS (MKKS centrosomal shuttling protein)
- ZNHIT3 (zinc finger HIT-type containing 3)
- TET2 (tet methylcytosine dioxygenase 2)
- GJC2 (gap junction protein gamma 2)

Score below 0.1, mostly text-mined (5):
BCKDHA, IL6, IRF1, SOD2, TNF
